Organism: Homo sapiens
Source: Enrichr library DepMap CRISPR GeneDependency CellLines 2023
Set type: genes whose CRISPR knockout reduces the fitness of a cancer cell line
Resource: https://depmap.org/

Genes (259):
SMS, TUBE1, KATNB1, PPARGC1B, PCM1, SLX9, ITPK1, SSTR2, DUXA, AVP, ZBTB7A, TMEM229B, CERS2, MOGS, AGAP2, AARS2, CACNB3, KLC4, RAC3, FAM219A, DET1, BHLHA15, ELMOD3, FBLIM1, ANO1,
OR1E2, PEF1, PCED1B, ARHGEF7, UBE2H, ENO1, AQP7, MLX, TMSB10, VCL, CYP2W1, CNN2, ITGB5, NFRKB, SEPHS2, CIT, PPME1, SCNN1D, ZNRD2, ASF1B, DDN, DLG5, GGTLC1, ID1, CCDC74B,
GAS2L2, VPS4A, RELA, HSP90AA1, KLF7, CDK6, SLC25A5, ACTR1B, RAF1, RAB6A, KLF6, PAQR6, RABIF, ERBB2, HK2, SEPSECS, SAP130, ITGA11, AANAT, HPS1, FAM50A, ELMO2, TRIM61, NDE1, RTN3,
ING1, LSM12, SRC, NISCH, TCF7L2, ICE2, KCNA10, NXT1, PRRC2A, CD276, KRTAP4-3, EFR3A, DROSHA, GPATCH1, IMPDH2, EPOP, CPEB1, BLTP2, RHOA, HOXA11, UBA6, GNPNAT1, RBM10, ITGA4, GPI,
RAB10, TACC3, AHCYL1, HAPLN2, KIF14, RAPGEFL1, MSL1, FAF2, BSN, ITGA3, WLS, SLC3A2, FURIN, PXN, NCKAP1, TNS3, MAP1LC3B, OTX1, CMIP, NEU2, DNAJB12, NME2, KIF22, UAP1, PSTK,
DAGLB, PMM2, CPAMD8, P2RY6, GCN1, FOXO3, RCOR2, OR2T2, RANBP3, PGM3, ZNF236, PROB1, ATP2B4, ZFP36L1, SETDB1, TKT, DDA1, SARDH, CHRND, MRPL50, SLC25A10, DOCK5, TTYH2, DNAJA1, TSC22D2,
TMEM201, RNF41, GNB1, ATP5MC1, VTI1B, RPRD2, KRTAP17-1, CTNNB1, ACTA1, SLC38A7, RASGRP2, SINHCAF, PHF12, WNT3A, TMX1, XRCC2, STXBP1, GGNBP2, RASSF2, TOX4, MKRN1, SCYL1, BRMS1, GATAD2A, RSAD1,
MYO1H, SLC38A12, WDR26, YAP1, CIART, IRS2, OST4, DPPA5, ZNF322, ZNF687, KLHL40, TLN1, JAZF1, HNRNPR, PTK2, TAMALIN, FERMT1, MYBL2, ILK, THRAP3, UBE2Z, BRK1, OR6C6, EDC4, TWF1,
BTBD3, HAX1, HAPLN4, LST1, NUTM2A, MAFG, CHMP1A, PTPRU, PDCD6, DNAH5, TADA2A, TPM2, SPTSSA, ITGAV, SPACA7, NPAS4, OR10A4, KRAS, LTBP3, CCDC137, STX4, RANBP1, CEP131, DGKZ, OLFML3,
CA5A, TMEM230, NFE2L2, TRIO, ARF6, SAMD4B, STXBP3, MAP4K2, TBL1XR1, STRIP1, OR7C2, BAP1, RTTN, CENPF, NUP58, APOA1, MRM2, SLC7A5, CRK, TP73, MAGEH1, TGIF1, KRTAP10-9, ZBTB39, PCNX3,
SLC4A7, ZNF593, CCDC87, OR1D5, POLR2M, GRHL2, ANAPC13, GZMH, CPNE2

Gene set: KP-2
